# Peptide GPCRs

Organism: Mus musculus
Source: miEAA, miRPathDB WikiPathways mature

microRNAs (2):
mmu-miR-1933-3p, mmu-miR-339-3p
